# WAY-303864

Organism: Homo sapiens
Source: Probes & Drugs

Targets (4):
- TSHR (thyroid stimulating hormone receptor): biochemical pActivity 5.6
- LMNA (lamin A/C): biochemical pActivity 4.45
- NPSR1 (neuropeptide S receptor 1): biochemical pActivity 4.9
- MAPT (microtubule associated protein tau): biochemical pActivity 4.7
